Organism: Dictyostelium discoideum
Source: Gene Ontology annotations
Aspect: molecular function
Evidence codes: IBA biological aspect of ancestor; IEA electronic annotation

Genes annotated directly (1):
- ITPK1 (inositol 1,3,4-triphosphate 5/6 kinase): enables, IEA; IBA

GO term: inositol-1,3,4-trisphosphate 6-kinase activity
Catalysis of the reaction: 1D-myo-inositol 1,3,4-trisphosphate + ATP = 1D-myo-inositol 1,3,4,6-tetrakisphosphate + ADP + H+.
Identifier: GO:0052725
Synonyms: inositol 1,3,4-trisphosphate 6-kinase activity
Parent terms: is a inositol trisphosphate kinase activity
